superficial stratum of r5BL
Mus musculus, Enrichr library Allen Brain Atlas

Set type: genes expressed above or below the brain average in a brain structure
Resource: http://www.brain-map.org/

Up-regulated or higher (301):
Cysltr2 Asb9 Pla2g4a Lmbr1l Mvk Hsd17b2 Glra4 Dbp Rpl12 Emilin2 Prss37 Creb3l3 Lair1 Kcnj14 Plaat3 Tyw1 Abhd11 Nxnl2 Cripto Eaf2 Lrsam1 Ccdc77 Trib3 Or11h6 Gpr84
Adat2 Gsta3 Rwdd4a Spdya Cyp7a1 Dll1 Siah3 Stk24 Cln3 Slc9a8 Mecom Zfp511 Peli3 Cnn1 Dcbld1 Trdn P2ry2 Pgr Dbx1 Zfp90 Lsm3 Sack1e Enox2 Cnot6 Trim68
C1ORF158 Snx8 Mfsd6l Lgsn Mrpl12 Slamf7 Mtap Aste1 TPD52L3 Ctxn2 Bpifb1 Timm50 Pwwp3b Mrps35 Adam19 B3galt4 Itpripl1 Gli3 Gcsh Baiap2l1 Slco1c1 Topbp1 Ccs Lsm2 Gpt Dpagt1
Tmem207 Tmem38b Stk32a Adgrg7 Fbxo32 C8ORF33 Fars2 Pde6b Itpr3 Stambpl1 Hunk CST9L Krt13 Accs Ccdc116 Fam89b Nrap Relb Tmem219 Popdc3 Lgals1 Surf6 Col14a1 Tmub1 Tlcd2
Xkr9 Cmtm3 Or52b4 Ythdf2 Shq1 Slc11a2 Slc45a3 Nudt7 Syt15 C1ql4 Slc28a2 Cdkal1 Stab1 Slc16a10 Gphb5 Ccrl2 Evi2a Spr Diaph3 Prap1 Ryk Trmt5 Ddit4l Ccne2 Bhlha9
Zfp296 Krt25 Cdcp2 Adamtsl5 Itga1 Ints2 Ttll9 N4bp2 Ptcd2 Letmd1 Smurf1 Igf2bp3 Ocm Fkbp11 Pdgfd Samd11 Dnai7 Fance Haus4 Shh Vars1 Pappa Clec4a2 TAS2R60 Rab7b
C10ORF10 Pfn3 Lap3 Acoxl Adh7 Ccl28 Ttn Nat1 Arhgap22 Zfp503 B3gnt7 Gsdmd Insc Slc18a3 Ubr1 Hsd3b2 Peli2 C19ORF47 Slc18a1 Tmigd1 Rps13 Oas1b Ano4 Cyp1b1 HLA-A
Exosc3 Atp8b1 Hmox1 Irak3 Tm7sf2 Spsb2 Matn1 Lmo1 Shcbp1 Unc119 Agmat Wnt10b Spata16 Tsfm Nrg4 Pafah2 Nup210l Tfb1m Rubcnl Kctd15 Tsc22d4 Cc2d1b Mlana Dlgap5 Alg6
Fes Prune2 Gsdme Orc5 Nup42 Tasp1 Rbm4b Il22ra1 Il36a Hspb8 Samd3 Trim42 Efna4 Sarm1 Clpb Allc S100b Sowahd Caskin2 Nek5 Gstm1 Pigh Tmed1 Mospd1 Vsig10l
Sgca Oma1 Krcc1 OR1I1 Spaca7 Tnk1 Zfand5 Shroom1 Elovl5 LOC81691 Akna Alkbh4 Cdv3 Il17rc Cav1 Adra2b CSHL1 Ung Lrat Myc Hddc2 Grin3b Mmp3 Nsun3 Tmem125
Hspb2 C3ORF38 Hoxb9 Cr2 Sbno2 Atg7 Icam4 Zcwpw2 Mto1 Ankrd49 Hscb Il1rl1 Gstm4 Tmprss3 APOBEC3B Itga3 Klhl24 Gcnt1 Erich1 Nme6 Parvg Ppl Pglyrp2 Cideb Rwdd2b
Col9a1 Kcnq4 Wnt8b Rcbtb2 Ttc9c Smpd2 Nhlh1 Calcb Pabpc4 Vac14 OR4C45 Btbd1 Vav1 Cd302 Il18rap Gtf3c5 Gpn3 Cisd2 Steap4 Gstm3 Arrdc5 Ints9 Klhl15 Casp14 Thumpd1

Down-regulated or lower (300):
Acox1, Adcyap1, Adsl, Agap2, Ahctf1, Ajap1, Ak4, Akap8l, Alox15, Ankrd34a, Ankrd52, Api5, Aplp2, Aqp3, Arfgap2, Arglu1, Arhgef17, Armc10, Astn1, Atf5, Atf7, Atp6v0a2, Bahcc1, Bbx, Bloc1s2,
Bpnt2, Brd2, Bub3, C12ORF55, C17ORF98, C1ORF95, C1qb, C3ORF18, C5ORF34, C6ORF15, C8ORF76, Cacna2d1, Casd1, Ccdc138, Cdc16, Celf4, Chchd3, Chchd4, Chst11, Clcn1, Clip2, Clk4, Clp1, Cnpy1, Cntnap3,
Col25a1, Colgalt1, Cpsf7, Crx, Csnk2a2, Ctdsp2, Cth, Ctsf, Ctsg, Ctsh, Cul1, Cyyr1, Dctn4, Ddost, Ddx5, Ddx6, Dnajc4, Dnm1, Dph3, Dpy19l3, Drap1, Ebf1, Edn1, Efnb1, Eif5a,
Elf1, Eps8l2, Ero1a, Etv5, Fam120c, Fgf13, Fgf14, Flrt3, Foxj2, Frmpd2, Fuca1, Gabbr1, Ganab, Garin1b, Gdpd2, Ggnbp2, Gigyf1, Gipr, Glce, Glipr1l2, Gnai2, Gpr20, Gpr55, Gria1, Grik1,
Grik5, Grip1, Grtp1, Gtf2a1, Hdac8, Hectd4, Hnrnpc, Hnrnpl, Hpcal4, Hpdl, Htatsf1, Hyal4, Hyou1, Ica1l, Igfbpl1, Igsf8, Il1rapl2, Il20, Il5ra, Ip6k1, Itch, Itga11, Kat2a, Kcnf1, Kctd12,
Kctd14, Kdm2a, Kdm6a, Kmt5b, Kremen1, Kynu, Lamb1, Lamp3, Lca5, Ldha, Lingo2, LOC102288414, Lrrn2, Marveld1, Mdga1, Mdh1, Mdm4, Mmp24, Mpped2, Mrpl14, Mtch1, Myo15a, Ncapg, Ncoa3, Nedd8,
Nhlrc2, Nktr, Nlgn1, Nlgn3, Nop58, Npas2, Nr2c2, Nrarp, Nwd1, Ocln, Optc, Or4d6, Or6a2, Otof, Pacc1, Paf1, Pbx2, Pcdha11, Pcdha7, Pcdhga10, Pcdhga5, Pcdhga7, Pcmtd2, Pcp4, Pdcd4,
Pdss1, Pdx1, Pdxp, Pef1, Pgrmc1, Pisd, Pnliprp2, Pnma2, Ppp1r11, Ppp1r1a, Ppp3ca, Pprc1, Ppt1, Prkg1, Prpf38b, Prrc2a, Prss57, Ptpn5, Pum2, Pwwp2a, Qpctl, Qsox2, Rab21, Rai14, Ralgapb,
Rarg, Rc3h1, Retreg2, Rev3l, Rflnb, Rgs8, Rhbdl1, Rnf114, Rnf215, Rpgr, Rprm, Safb, Sap30bp, Sar1a, Sbf2, Sdc3, Sec61a1, Senp2, Septin12, Sergef, Set, Setdb1, Sap130, Sh2b1, Sh2d7,
Shmt2, Sidt2, Slc1a6, Slc25a38, Slc26a7, Slc2a13, Slco2a1, Smarcc2, Smpd3, Sncb, Snx15, Snx33, Sp4, Spg21, Srek1, Sri, Srsf1, Srsf2, Srsf9, Ssna1, St6galnac5, Stag3, Stox2, Stx5a, Sycp1,
Syngr3, Syt1, Taf6, Tcerg1, Themis, Timp2, Tmem179b, Tmem201, Tmem212, Tmem52, Tmem67, Tnfaip3, Tnrc6b, Tnrc6c, Tob1, Tollip, Trpc3, Ttyh3, Tub, Txndc12, Uba2, Ubtf, Ugt2a1, Unc80, Urm1,
Usp29, Usp34, UTP14C, Vps33a, Vrk1, Wfdc1, Xcl1, Yipf3, Ywhae, Zer1, Zfp12, Zfp207, Zfp36l1, Zfp41, Zfp512b, Zfp523, Zfp664, Zfp697, Zfp865, Zmym3, Zmym4, Zmym5, ZNF23, ZNF280B, Zranb1
